chemotaxis to arachidonate
Mus musculus, Gene Ontology annotations

The directed movement of a motile cell or organism in response to the presence of arachidonic acid.

Identifier: GO:0034670
Synonyms: chemotaxis to arachidonic acid
Parent terms: is a chemotaxis
Aspect: biological process
Evidence codes: IEA electronic annotation; ISO sequence orthology

Genes annotated directly (1):
- Creb1 (cAMP responsive element binding protein 1): involved in, ISO; IEA
